Organism: Candida parapsilosis CDC317
Source: Gene Ontology annotations
Aspect: cellular component
Evidence codes: IEA electronic annotation

Genes annotated directly (2):
- PDX1 (Pdx1p): part of, IEA
- LAT1 (dihydrolipoyllysine-residue acetyltransferase): part of, IEA

GO term: pyruvate dehydrogenase complex
A multi-enzyme complex that catalyzes the oxidative decarboxylation of pyruvate to form acetyl-CoA. The complex comprises multiple copies of three enzymes referred to as E1, E2 and E3: pyruvate dehydrogenase (E1, which may be a homodimer or a heterotetramer of two alpha and two beta subunits, depending on species), dihydrolipoamide S-acetyltransferase (E2), and dihydrolipoamide dehydrogenase (E3). Additional proteins may also be present.
Identifier: GO:0045254
Synonyms: pyruvate dehydrogenase complex (lipoamide)
Parent terms: is a alpha-ketoacid dehydrogenase complex; is a acetyltransferase complex
